Gene set: PMC10845928__F4
Species: Homo sapiens
Database: Harmonizome dataset PFOCR Pathway Figure Associations 2024
Description: Mechanisms underlying chemoresistance in lung CSCs (Pathway Figure Optical Character Recognition, )
Study: PMC10845928
Link: https://pfocr.wikipathways.org/figures/PMC10845928__F4.html
Set type: pathway
Association: protein-pathway associations extracted from figures in published literature
Measurement: association by literature curation

Genes (12):
ABCB1 ABCG2 ALDH2 BMI1 DLK1 HES1 NFYA NOTCH1 PAK1 POLR3G ROCK2 WNT5A
